Dyschromatosis Universalis Hereditaria 3
Homo sapiens, Rat Genome Database disease ontology annotations

Identifier: DOID:9006892
Synonyms: DUH3
Parent terms: is a dyschromatosis universalis hereditaria
Evidence codes: IAGP association of genotype and phenotype

Genes annotated directly (1):
- ABCB6 (ATP binding cassette subfamily B member 6 (LAN blood group)): IAGP from ClinVar; IAGP from OMIM; IAGP from ClinVar PMID:25741868
